Organism: Homo sapiens
Source: Harmonizome dataset HMDB Metabolites of Enzymes
Set type: metabolite
Association: protein-metabolite associations by manual literature curation
Measurement: association by literature curation

Genes (34):
PNLIPRP1, APOA1, APOC3, APOB, MTTP, LIPC, PNPLA3, APOA5, PNLIPRP2, CETP, PNLIP, MGLL, LIPG, PLB1, LPL, APOE, CPT1B, DGAT2, LIPE, LIPA, SLC27A1, CES1, LIPF, APOA4, PNPLA4,
CPT1A, MOGAT2, DGAT1, P4HB, MOGAT1, MOGAT3, CD36, CEL, CPT2

Gene list: TG(16:0/20:2n6/18:3(9Z,12Z,15Z))
Link: http://www.hmdb.ca/metabolites/HMDB44326
